Set: melorheostosis
Species: Homo sapiens
Database: Harmonizome dataset DISEASES Text-mining Gene-Disease Association Evidence Scores
Description: An osteosclerosis that has_material_basis_in a mutation of the LEMD3 gene which results_in a hyperdense bony cortex. (Human Disease Ontology, DOID_4253)
Set type: disease
Association: gene-disease associations from automated text-mining of biomedical literature
Measurement: association by text-mining

Genes (17):
LEMD3, MRO, POSTN, HTN3, SP7, EXT1, TGFB1, SPARC, SMAD3, RUNX2, FGF23, SMAD2, ALPG, ALPP, ALPL, FGF2, BGLAP
